Organism: Danio rerio
Source: Gene Ontology annotations
Aspect: biological process
Evidence codes: IEP expression pattern

Genes annotated directly (4):
- dgat2 (diacylglycerol O-acyltransferase 2): acts upstream of or within, IEP PMID:28102299
- g6pc1a.2 (glucose-6-phosphatase catalytic subunit 1a, tandem duplicate 2): acts upstream of or within, IEP PMID:28102299
- cpt1b (carnitine palmitoyltransferase 1B (muscle)): acts upstream of or within, IEP PMID:28102299
- fasn (fatty acid synthase): acts upstream of or within, IEP PMID:28102299

GO term: response to (R)-carnitine
Any process that results in a change in state or activity of a cell or an organism (in terms of movement, secretion, enzyme production, gene expression, etc.) as a result of an (R)-carnitine stimulus.
Identifier: GO:0061959
Synonyms: response to L-carnitine
Parent terms: is a response to nitrogen compound
